phosphatidylinositol 3-kinase signaling (GO:0014065)
Danio rerio, FishEnrichr library GO Biological Process GeneRIF Predicted zscore

Set type: genes predicted for the term from their co-expression with genes already linked to it

Genes (32):
- abrab (actin binding Rho activating protein b)
- aldh1l1 (aldehyde dehydrogenase 1 family, member L1)
- angptl3 (angiopoietin like 3)
- asic1a (acid sensing ion channel subunit 1a)
- clcn2b (chloride voltage-gated channel 2b)
- cldn15lb (claudin 15-like b)
- dio1 (iodothyronine deiodinase 1)
- dio2 (iodothyronine deiodinase 2)
- elovl2 (ELOVL fatty acid elongase 2)
- elovl5 (ELOVL fatty acid elongase 5)
- esr2b (estrogen receptor 2b)
- f10 (coagulation factor X)
- gcgrb (glucagon receptor b)
- hsp90aa1.2 (heat shock protein 90 alpha family class A member 1, tandem duplicate 2)
- jag1b (jagged canonical Notch ligand 1b)
- ldb2a (LIM domain binding 2a)
- leg1.1 (liver-enriched gene 1, tandem duplicate 1)
- leg1.2 (liver-enriched gene 1, tandem duplicate 2)
- mtf1 (metal-regulatory transcription factor 1)
- mul2 (mitochondrial E3 ubiquitin protein ligase 2)
- myo5b (myosin VB)
- opn4.1 (opsin 4.1)
- pcdh15a (protocadherin-related 15a)
- pdgfrb (platelet-derived growth factor receptor, beta polypeptide)
- scn1ba (sodium channel, voltage-gated, type I, beta a)
- scube1 (signal peptide, CUB domain, EGF-like 1)
- shbg (sex hormone-binding globulin)
- sim1a (SIM bHLH transcription factor 1a)
- smad3a (SMAD family member 3a)
- tfa (transferrin-a)
- tgfb1a (transforming growth factor, beta 1a)
- twsg1a (twisted gastrulation BMP signaling modulator 1a)
